Relations of Homo sapiens CCDC85C in curated interaction databases, through Pathway Commons

CCDC85C interacts with ACTB (BioGRID) [PMID 34079125]; AFDN (BioGRID) [PMID 34079125]; AMOT (DIP) [PMID 25751139]; AMOTL1 (DIP) [PMID 25751139]; AMOTL2 (DIP) [PMID 25751139]; ANAPC2 (BioGRID) [PMID 34079125]; APPBP2 (BioGRID) [PMID 25416956]; ATG16L1 (BioGRID) [PMID 37689310]; BICD2 (BioGRID) [PMID 28718761]; CCDC136 (IntAct/BioGRID) [PMID 28514442, 33961781]; CCDC85A (BioGRID) [PMID 33961781]; CD109 (BioGRID) [PMID 33961781]; CD4 (IntAct/BioGRID) [PMID 28514442, 33961781]; CDC42 (BioGRID) [PMID 31871319]; CDH1 (BioGRID) [PMID 25468996]; CEBPG (BioGRID) [PMID 33961781]; CENPJ (IntAct/BioGRID) [PMID 26638075]; CEP128 (IntAct/BioGRID) [PMID 26638075]; CEP44 (IntAct/BioGRID) [PMID 26638075]; CEP63 (IntAct/BioGRID) [PMID 26638075]; CEP89 (IntAct/BioGRID) [PMID 26638075]; CFTR (IntAct) [PMID 36012204]; CNTRL (IntAct/BioGRID) [PMID 26638075]; CNTROB (IntAct/BioGRID) [PMID 26638075]; COL8A1 (BioGRID) [PMID 33961781].
CCDC85C interacts with CPEB1 (IntAct/BioGRID) [PMID 35140242]; CRYAB (IntAct/BioGRID) [PMID 26186194, 28514442, 33961781]; CTNNA1 (BioGRID) [PMID 34079125]; CTNNB1 (BioGRID) [PMID 34079125]; CYLD (BioGRID) [PMID 31762063]; DGCR2 (BioGRID) [PMID 33961781]; DNAAF8 (IntAct/BioGRID) [PMID 28514442, 33961781]; EGFL6 (IntAct/BioGRID) [PMID 28514442, 33961781]; EGLN3 (BioGRID) [PMID 26972000]; ENTR1 (BioGRID) [PMID 29395067]; EXTL3 (BioGRID) [PMID 33961781]; EYA2 (IntAct/BioGRID) [PMID 28514442]; FAM168A (BioGRID) [PMID 33961781]; FBF1 (IntAct/BioGRID) [PMID 26638075]; FGFR1 (IntAct/BioGRID) [PMID 35384245]; FGFR4 (IntAct/BioGRID) [PMID 35384245]; FLOT1 (BioGRID) [PMID 34079125]; GDF15 (BioGRID) [PMID 33961781]; GGPS1 (IntAct/BioGRID) [PMID 26186194, 28514442, 33961781]; HDAC1 (BioGRID) [PMID 34709266]; HNRNPL (BioGRID) [PMID 28611215]; ING5 (BioGRID) [PMID 33961781]; INSYN1 (BioGRID) [PMID 33961781]; IQCN (IntAct/BioGRID) [PMID 28514442]; KDM1A (BioGRID) [PMID 34709266].
CCDC85C interacts with KDM4B (IntAct/BioGRID) [PMID 28514442, 33961781]; KRT38 (BioGRID) [PMID 33961781]; LATS1 (DIP/BioGRID) [PMID 25751139, 34079125]; LATS2 (DIP/BioGRID) [PMID 24255178, 25751139]; LDLRAP1 (IntAct/BioGRID) [PMID 26186194, 28514442, 33961781]; MBIP (IntAct/BioGRID) [PMID 26186194, 28514442, 33961781]; NAA40 (BioGRID) [PMID 33916271]; NDC80 (BioGRID) [PMID 34079125]; NEURL4 (IntAct) [PMID 29426014]; NEUROG1 (BioGRID) [PMID 33961781]; NIN (BioGRID) [PMID 28718761]; NINL (IntAct/BioGRID) [PMID 26638075, 28718761]; OCLN (BioGRID) [PMID 34079125]; ODF2 (IntAct/BioGRID) [PMID 26638075]; OFD1 (IntAct/BioGRID) [PMID 26638075]; OSBPL7 (BioGRID) [PMID 33961781]; OTOF (BioGRID) [PMID 33961781]; P4HA2 (IntAct/BioGRID) [PMID 28514442]; PARD3 (BioGRID) [PMID 34079125]; PCM1 (IntAct/BioGRID) [PMID 26638075, 34079125]; PHF21A (BioGRID) [PMID 34709266]; PKHD1 (BioGRID) [PMID 34079125]; PLEKHA4 (BioGRID) [PMID 31091453]; PNMA2 (BioGRID) [PMID 33961781]; PPP1CA (IntAct/DIP/BioGRID) [PMID 25751139, 26186194, 27880917, 28330616, 28514442, 29669786 and 1 more].
CCDC85C interacts with PPP1CB (IntAct/BioGRID) [PMID 27173435, 27880917, 28330616]; PPP1CC (IntAct/BioGRID) [PMID 24366813, 26186194, 27880917, 28330616, 28514442, 33961781]; PPP1R13B (IntAct/BioGRID) [PMID 24366813, 33961781]; PPP1R3A (BioGRID) [PMID 24366813]; PPP1R7 (IntAct/BioGRID) [PMID 27173435]; PRKAA1 (DIP) [PMID 25751139]; PRKAG1 (DIP) [PMID 25751139]; PRPH (BioGRID) [PMID 34079125]; PRPS2 (BioGRID) [PMID 33961781]; PSG9 (IntAct/BioGRID) [PMID 26186194, 28514442, 33961781]; PTPN14 (DIP) [PMID 25751139]; PXN (BioGRID) [PMID 34079125]; RASSF10 (IntAct/BioGRID) [PMID 24366813]; RASSF9 (IntAct/BioGRID) [PMID 24366813]; RCOR1 (BioGRID) [PMID 34709266]; RET (BioGRID) [PMID 26638075, 34079125]; RHOA (BioGRID) [PMID 31871319]; RHOD (BioGRID) [PMID 31871319]; RND3 (BioGRID) [PMID 31871319]; RNF149 (BioGRID) [PMID 33961781]; RNF4 (BioGRID) [PMID 29180619]; RNF43 (BioGRID) [PMID 34702444]; RPGRIP1L (IntAct/BioGRID) [PMID 26638075]; RPS6 (BioGRID) [PMID 33961781]; SAYSD1 (BioGRID) [PMID 33961781].
CCDC85C interacts with SCLT1 (IntAct/BioGRID) [PMID 26638075]; SCPEP1 (BioGRID) [PMID 33961781]; SCRN1 (IntAct/BioGRID) [PMID 28514442, 33961781]; SETDB1 (IntAct/BioGRID) [PMID 26186194, 28514442, 33961781]; SKA3 (IntAct/BioGRID) [PMID 28514442, 33961781]; SPSB4 (BioGRID) [PMID 33961781]; SQSTM1 (BioGRID) [PMID 34079125]; SRGAP3 (IntAct/BioGRID) [PMID 26186194, 28514442, 33961781]; SSX2IP (IntAct/BioGRID) [PMID 26638075]; SULF2 (BioGRID) [PMID 33961781]; SUSD4 (IntAct/BioGRID) [PMID 26186194, 28514442, 33961781]; SYNE3 (BioGRID) [PMID 34079125]; SYTL5 (BioGRID) [PMID 33961781]; TEAD1 (DIP) [PMID 25751139]; TEAD2 (DIP) [PMID 25751139]; TEAD3 (DIP) [PMID 25751139]; TJP1 (BioGRID) [PMID 34079125]; TJP2 (BioGRID) [PMID 34079125]; TP53BP2 (IntAct/DIP/BioGRID) [PMID 24366813, 25751139]; TRIM25 (BioGRID) [PMID 29117863]; UNK (BioGRID) [PMID 29395067]; VASP (BioGRID) [PMID 34079125]; VIM (BioGRID) [PMID 34079125]; VIRMA (BioGRID) [PMID 29507755]; WBP2 (DIP) [PMID 25751139].
CCDC85C interacts with WWP1 (BioGRID) [PMID 31340145]; WWP2 (BioGRID) [PMID 25071155, 33961781]; XPO1 (BioGRID) [PMID 26673895]; YAP1 (IntAct/DIP/BioGRID) [PMID 24255178, 25751139, 25796446, 26933062, 30472188]; YWHAB (IntAct/BioGRID) [PMID 36931259]; YWHAE (IntAct/DIP/BioGRID) [PMID 25751139, 36931259]; YWHAG (IntAct/BioGRID) [PMID 36931259]; YWHAH (IntAct/DIP/BioGRID) [PMID 25751139, 36931259]; YWHAZ (IntAct/BioGRID) [PMID 36931259]; ZNRD2 (IntAct/BioGRID) [PMID 28514442]; ZRANB1 (BioGRID) [PMID 33853758].